Organism: Homo sapiens
Source: Harmonizome dataset CTD Gene-Disease Associations
Set type: disease
Association: gene-disease associations by manual literature curation
Measurement: association by literature curation

Genes (52):
ZNRF3, TP53, SPARC, BRAF, CTNNB1, MED12, TERT, EGFR, RB1, MEN1, TOP2A, IGF2, DAXX, ABCB1, RRM1, IGF1R, CDKN2A, MGMT, ABCC3, TFAP2A, CFLAR, AXL, SGK1, TAP1, PRKCD,
ABCC2, ABCC5, PMP22, WIF1, FASLG, MDM2, ABCG2, FDFT1, BSCL2, RUNX3, CDC25C, EPO, BCL2L1, THBS1, ABCC1, RPS27L, SRGN, KEAP1, TP53I3, BIRC2, NR1I2, TXNIP, RRM2B, BRCA1, BAK1,
BTG3, CASP7

Gene list: Adrenocortical Carcinoma
An adrenal cortex cancer that forms in the outer layer of tissue of the adrenal gland and that has_material_basis_in abnormally proliferating cells derives_from epithelial cells. (Human Disease Ontology, DOID_3948)
Link: http://ctdbase.org/detail.go?type=disease&acc=MESH:D018268
